Organism: Homo sapiens
Source: ChEA3, GTEx co-expression library
Content: the 300 genes whose expression follows the factor's most closely across GTEx samples

Co-expressed genes (300):
CCDC54 SPATA19 LEMD1 TMCO2 CCDC196 IZUMO2 BPIFA3 CSMD2-AS1 UBL4B RNF133 ERICH2 PDCL2 KLHL10 CFAP97D1 GARIN1B CAPZA3 CABYR NT5C1B SPACA1 HMGB4 ODF1 SPATA42 CDIPTOSP TEX46 ZC3H11D
IQCF3 SCP2D1 IGSF11-AS1 FBXO24 GTSF1L PROCA1 LYZL2 ACRV1 LINC00927 PRSS37 BOD1L2 SPACA7 IQCF2 SMKR1 LINC01095 CHCT1 IQCF1 ODF2 RNF148 DNAJB8 SMCP TCP11 ADAM29 SPACA3 TSACC
SUN3 TEX38 PHACTR2-AS1 LYZL4 PGK2 CRISP2 ACTL7A TNP1 FAM217A GAPDHS TBATA FAM221B DDI1 FANCD2OS SORCS3-AS1 MISFA CALR3 H1-7 C10orf62 SPEM1 ACSBG2 GARIN5A TMEM239 MACROD2-AS1 FNDC11
TMCO5A C20orf141 LYZL1 PLCZ1 GTSF1 IRGC TMEM270 ACTRT2 GSG1 TEX55 CIMIP4 RNF151 DAB1-AS1 ACTL7B EFCAB6 OAZ3 UBQLN3 CCDC185 TSGA13 TBC1D21 SPATA46 LINC00635 DNAJC5B CCDC182 ACTL9
TEKT3 EQTN ACTRT3 GABRG3-AS1 FTMT VWA3B MARCHF10 ZNRF4 RGSL1 SRRM5 CST13P SUN5 LINC00301 TMEM210 C12orf42 SPMAP2 C16orf82 LRRC18 CPA5 GALNTL5 DEUP1 LINC02901 DRICH1 TEX35 LARGE-AS1
SAXO1 LINC03156 ABHD1 GARIN3 TRIM36 SPATA3 KIF2B BTG4 TSPAN16 RNASE11 LRRC74A LINC00658 SPATA12 TXNDC2 PRSS54 CATSPERZ SLIT2-IT1 ROPN1B LINC01350 CASC16 SPACA4 SPATA32 CIMIP2A RGS22 CCIN
ZBTB20-AS1 FSCN3 TPPP2 CCDC70 ERICH6 CMTM2 MLF1 SPATA4 C10orf120 UBE2U SPMIP5 TPD52L3 OR2H1 CFAP100-DT FSCB FAM186B RPL10L TXNDC8 BANF2 PACRG-AS2 CFAP184 LINC01471 C11orf65 SMG7-AS1 SPATA31F1
LINC01304 CCDC116 SOX30 NUPR2 ASB17 TTC29 TEX53 ROPN1 PHF7 SPEM2 CCER1 LEF1-AS1 PWRN2 SPATA3-AS1 CCDC27 CBY2 TULP2 LINC01760 ADAD1 LINC00347 WBP2NL SPATA31G1 PRR30 GK2 DYNLRB2
TIMD4 TSKS CNBD2 RFPL3S CCDC87 TEKT5 PRM1 SPPL2C TEX56P LINC01539 C16orf90 ROPN1L ADIG FNDC8 TEX44 LINC00851 PFN4 LINC00616 PDHA2 TTC23L FBXO39 CEP295NL MAEL CCDC89 STPG3
SPMIP4 AKAP3 PPP1R2B LINC01919 LINC01917 LINC00919 C9orf43 SPATA17 C9orf153 YBX2 TEX51 SPATA33 MCHR2-AS1 CCDC136 LINC01191 MIR663AHG PABPC3 TTLL10 CIBAR1P2 CATSPERT DDX20 MS4A6E COX8C DBIL5P CYLC2
TEX36-AS1 CT62 SPATA24 TBC1D28 GARIN2 GOLGA2P9 SPATS1 MARCHF11 LRRC27 SPMIP3 AKAP4 LINC00906 C8orf74 PP2D1 NUTM1 ZFAND4 ACRBP PIH1D2 CCDC158 DDX53 CCDC63 TTLL2 GARIN5B PCSK4 SSMEM1
PRSS55 RNF32 DSCR8 UBQLNL LINC01744 MROH2B DRC5 TSBP1 SPA17 CCT8L2 ZPBP PCYT2 SPATA16 CAGE1 MBD3L1 AXDND1 LELP1 PAPOLB C1orf185 TCP10L C5orf52 ADAM32 LINC02583 CCDC83 LRRC36

Transcription factor: SPZ1 (spermatogenic leucine zipper 1)
